tRNA wobble cytosine modification
Homo sapiens, Gene Ontology annotations

The process in which a cytosine at position 34 of a tRNA is post-transcriptionally modified. The wobble nucleoside of the tRNA sequence  (position 34) corresponds to the first position of the anticodon.

Identifier: GO:0002101
Parent terms: is a tRNA wobble base modification
Child terms with annotated genes: tRNA wobble base cytosine methylation (2)
Aspect: biological process
Evidence codes: IBA biological aspect of ancestor; IDA direct assay; IMP mutant phenotype

Genes annotated directly (2):
- ALKBH1 (alkB homolog 1, histone H2A dioxygenase): involved in, IDA PMID:27497299; IMP PMID:28472312
- NAT10 (N-acetyltransferase 10): involved in, IBA

Further genes annotated to more specific terms (2):
- NSUN2 (NOP2/Sun RNA methyltransferase 2)
- NSUN3 (NOP2/Sun RNA methyltransferase 3)
